Gene list: vacuolar transport (GO:0007034)
Species: Caenorhabditis elegans
Database: WormEnrichr library GO Biological Process 2018
Set type: genes annotated to a Gene Ontology biological process

Genes (23):
apd-3 bec-1 C01A2.4 cln-3.1 cln-3.2 cln-3.3 cup-5 did-2 haf-4 haf-9 memb-1 memb-2 spe-39 vha-16 vps-13D vps-15 vps-2 vps-24 vps-41 vps-51 vps-52 vps-54 vti-1
